Organism: Caenorhabditis elegans
Source: WormBase phenotype annotations

Genes whose perturbation gives this phenotype (90):
- aak-2 (5'-AMP-activated protein kinase catalytic subunit alpha-2): (RNAi) WBPaper00031212
- aakb-1 (5'-AMP-activated protein kinase subunit beta-1): (RNAi) WBPaper00027616
- aakb-2 (Association with the SNF1 complex (ASC) domain-containing protein): (RNAi) WBPaper00027616
- acs-20 (long-chain-fatty-acid--CoA ligase): (RNAi) WBPaper00031212
- agmo-1 (Alkylglycerol monooxygenase): (RNAi) WBPaper00031212
- alg-2 (Protein argonaute-1): (RNAi) WBPaper00031212
- algn-2 (Alpha-1,3/1,6-mannosyltransferase ALG2): (RNAi) WBPaper00027616
- arl-8 (ADP-ribosylation factor-like protein 8B): (RNAi) WBPaper00031212
- bud-31 (Protein BUD31 homolog): (RNAi) WBPaper00031212
- bus-4 (N-acetylgalactosaminide beta-1,3-galactosyltransferase): (RNAi) WBPaper00031212
- bus-8B (Alpha-1,3/1,6-mannosyltransferase ALG2): (RNAi) WBPaper00031212
- C14A4.9 (C6 domain-containing protein): (RNAi) WBPaper00031212
- C26B9.3 (uncharacterized protein): (RNAi) WBPaper00031212
- C34C12.1 (Autophagy-related protein 14): (RNAi) WBPaper00031212
- C34C12.2 (Fibronectin type-III domain-containing protein): (RNAi) WBPaper00031212
- cbp-1 (Protein cbp-1): (RNAi) WBPaper00035483
- cbp-3 (histone acetyltransferase): (RNAi) WBPaper00031212
- ccnk-1 (Cyclin-like domain-containing protein): (RNAi) WBPaper00031212
- ccr-4 (poly(A)-specific ribonuclease): (RNAi) WBPaper00031212
- cdgs-1 (Phosphatidate cytidylyltransferase): (RNAi) WBPaper00031212
- cel-1 (mRNA guanylyltransferase): (RNAi) WBPaper00031212
- cit-1.2 (Cyclin-T1.2): (RNAi) WBPaper00031212
- cua-1 (P-type Cu(+) transporter): (RNAi) WBPaper00031212
- cyp-42A1 (Cytochrome P450 4V2): (RNAi) WBPaper00031212
- daf-16 (Forkhead box protein O): (RNAi) WBPaper00031212
- F33H2.8 (TPT domain-containing protein): (RNAi) WBPaper00031212
- F37C4.4 (MARVEL domain-containing protein;Transmembrane protein 196): (RNAi) WBPaper00031212
- F40C5.2 (UBC core domain-containing protein): (RNAi) WBPaper00031212
- F40G12.7 (KLRAQ domain-containing protein): (RNAi) WBPaper00031212
- F52C6.2 (Ubiquitin-like domain-containing protein): (RNAi) WBPaper00031212
- glf-1 (Amine oxidase domain-containing protein): (RNAi) WBPaper00031212
- gtf-2F1 (Transcription initiation factor IIF subunit alpha): (RNAi) WBPaper00031212
- hgap-2 (Ral GTPase-activating protein subunit alpha/beta N-terminal domain-containing protein;Rap-GAP domain-containing protein): (RNAi) WBPaper00031212
- hif-1 (Hypoxia-inducible factor 1;PAS domain-containing protein): (RNAi) WBPaper00033115
- his-71 (Histone H3.3 type 1): (RNAi) WBPaper00031212
- hpk-1 (Homeodomain-interacting protein kinase 1): (RNAi) WBPaper00031212
- hpo-31 (CCA tRNA nucleotidyltransferase 1, mitochondrial): (RNAi) WBPaper00031212
- hsf-1 (Heat shock transcription factor hsf-1): (RNAi) WBPaper00031212
- hsp-6 (Heat shock protein hsp-6): (RNAi) WBPaper00028954
- ints-1 (Integrator complex subunit 1 RPB2-binding domain-containing protein): (RNAi) WBPaper00031212
- lbp-4 (Fatty acid-binding protein homolog 4): (RNAi) WBPaper00027616
- lbp-6 (Fatty acid-binding protein homolog 6): (RNAi) WBPaper00027616
- lbp-9 (Cytosolic fatty-acid binding proteins domain-containing protein;Fatty acid-binding protein homolog 9): (RNAi) WBPaper00027616
- let-522 (uncharacterized protein): (RNAi) WBPaper00031212
- let-653 (Protein let-653): (RNAi) WBPaper00031212
- lin-40 (DIOX_N domain-containing protein;ELM2 domain-containing protein): (RNAi) WBPaper00031212
- lmn-1 (Lamin-1): (RNAi) WBPaper00031212
- lpr-5 (Lipocalin domain-containing protein): (RNAi) WBPaper00031212
- lsm-7 (U6 snRNA-associated Sm-like protein LSm7): (RNAi) WBPaper00031212
- M57.2 (Geranylgeranyl transferase type-2 subunit alpha;Protein geranylgeranyltransferase type II): (RNAi) WBPaper00031212
- mboa-1 (O-acyltransferase): (RNAi) WBPaper00031212
- mcm-2 (DNA replication licensing factor MCM2): (RNAi) WBPaper00031212
- mdt-15 (Mediator of RNA polymerase II transcription subunit 15): (RNAi) WBPaper00031212
- mev-1 (Succinate dehydrogenase cytochrome b560 subunit, mitochondrial): (allele) WB:WBVar00088257
- mgrn-1 (RING-type E3 ubiquitin transferase): (RNAi) WBPaper00031212
- mlt-3 (SAM domain-containing protein): (RNAi) WBPaper00031212
- mvk-1 (GHMP kinase C-terminal domain-containing protein): (RNAi) WBPaper00031212
- mxl-2 (Max-like protein homolog 2): (RNAi) WBPaper00031212
- npl-4.1 (Nuclear protein localization protein 4 homolog 1): (RNAi) WBPaper00031212
- npl-4.2 (Nuclear protein localization protein 4 homolog 2): (RNAi) WBPaper00031212
- npp-2 (Nuclear pore complex protein Nup85): (RNAi) WBPaper00031212
- nstp-3 (UDP-galactose transporter): (RNAi) WBPaper00031212
- oxy-4 (putative cytosolic Fe-S cluster assembly factor oxy-4): (allele) WBPaper00033040
- prdx-2 (Peroxiredoxin prdx-2): (RNAi) WBPaper00027616
- prdx-3 (putative peroxiredoxin prdx-3): (RNAi) WBPaper00027616
- ptr-23 (SSD domain-containing protein): (RNAi) WBPaper00031212
- R12B2.13 (uncharacterized protein): (RNAi) WBPaper00031212
- R12B2.6 (uncharacterized protein): (RNAi) WBPaper00031212
- rhi-1 (putative rho GDP-dissociation inhibitor): (RNAi) WBPaper00027616
- rsr-2 (SRRM2 protein homolog rsr-2): (RNAi) WBPaper00031212
- sacm-1L (Phosphatidylinositol-3-phosphatase SAC1): (RNAi) WBPaper00031212
- sdc-2 (Sex determination and dosage compensation protein sdc-2): (RNAi) WBPaper00031212
- smk-1 (Serine/threonine-protein phosphatase 4 regulatory subunit 3-like central domain-containing protein): (RNAi) WBPaper00031212
- smn-1 (Tudor domain-containing protein): (RNAi) WBPaper00031212
- spl-1 (Sphingosine-1-phosphate lyase): (RNAi) WBPaper00031212
- T19B10.2 (DUF19 domain-containing protein): (RNAi) WBPaper00031212
- top-1 (DNA topoisomerase 1): (RNAi) WBPaper00031212
- ubh-1 (Ubiquitin carboxyl-terminal hydrolase): (RNAi) WBPaper00027616
- ufd-1 (Ubiquitin fusion degradation protein 1 homolog): (RNAi) WBPaper00031212
- ulp-1 (Sentrin-specific protease): (RNAi) WBPaper00031212
- usp-48 (Ubiquitin carboxyl-terminal hydrolase usp-48): (RNAi) WBPaper00031212
- vps-16 (Vacuolar protein sorting-associated protein 16 homolog): (RNAi) WBPaper00031212
- vps-22 (Vacuolar-sorting protein SNF8): (RNAi) WBPaper00031212
- vps-33.1 (Vacuolar protein sorting-associated protein 33A): (RNAi) WBPaper00031212
- vps-36 (Vacuolar protein-sorting-associated protein 36): (RNAi) WBPaper00031212
- vrk-1 (Serine/threonine-protein kinase VRK1): (RNAi) WBPaper00031212
- wwp-1 (E3 ubiquitin-protein ligase wwp-1): (RNAi) WBPaper00031212
- Y47D3A.35 (ncRNA): (RNAi) WBPaper00027616
- Y47H9C.9 (Zinc finger PHD-type domain-containing protein): (RNAi) WBPaper00031212
- Y61A9LA.12 (uncharacterized protein): (RNAi) WBPaper00031212

Phenotype: age associated fluorescence increased
Animals exhibit an increase in the intensity of fluorescence signals in intestinal cells with advancing age, compared to control.
Identifier: WBPhenotype:0000467
Parent terms: is a developmental pigmentation variant
